# squamous cell neoplasm

Organism: Xenopus tropicalis
Source: Alliance of Genome Resources disease annotations
Further genes annotated only to more specific terms: 371
Evidence codes: IEA electronic annotation

A cell type benign neoplasm composed_of epithelial cells located in the ectodermal or endodermal cells linking body cavities.

Associated genes (1):
- strap (serine/threonine kinase receptor associated protein): implicated via orthology, IEA based on STRAP (Hsa)

Identifier: DOID:3168
Synonyms: epidermoid cell tumor; squamous cell neoplasms; squamous cell tumor
Parent terms: is a cell type benign neoplasm; is a Glandular and Epithelial Neoplasms
Child terms with annotated genes: acanthoma (3); squamous cell carcinoma (329); papilloma (53); papillary carcinoma (5)
